NFATC1
Mus musculus, Enrichr library JASPAR PWM Mouse 2025

Set type: genes with a predicted binding motif of a transcription factor near the promoter
Resource: https://jaspar.elixir.no/

Genes (2500):
Mmp13 OR7A17 Zik1 Fzd8 Olfm4 Ngef Pik3c2b Fmnl3 Gtf2a2 Ids Slc25a12 Npat OR8U1 Ulk4 Reln Cd2bp2 Gpx6 Svs3a Cfap97d1 Dpcd Ppm1d Atp6v0e2 Mib1 Pgap1 Axin2
Adam12 OR8H3 Olfml3 Sec14l3 Jade1 Fgfr1 H3c7 Rec114 Trim38 Atxn10 Zfyve28 Ubap2 Pwwp3a Chst10 Or51e1 Tmem54 Ccser1 Zup1 Cyp26a1 Eif2ak2 Madd Cyth2 Proc Psmd5 Ugp2
Taf9 Magohb Pcdhga5 E2f2 KRT6C Rrm1 Gid4 Mss51 Ccl27a OR5K2 Eif2b2 Vti1a Chd7 Mrps17 Cst3 Pitpnm1 Mrpl44 Pgbd5 Otx2 Galm Sec22b Sfrp4 Thnsl1 Slc6a1 Tmx1
Nr1d2 Mars1 Tmem259 KIAA0586 Gpr101 Mall Dab2ip Itfg1 Vit Pacrgl Bub3 Vwa3a Ostn Dlx4 Unc119 Ilf2 Stat5a Mreg Lmnb2 Bcl2l14 Or8b12 Nudt15 Myo1e Pcdhb4 Sepsecs
Psrc1 Dipk1c Rarg Cnot4 Nol8 Arhgap29 Pde8b C1s1 Mplkip Cdc23 Cntn6 Col4a6 Ltbp3 Psme2 Mindy4b-ps OR51V1 Ccdc32 Slc25a11 Nol12 Ubiad1 Notch1 Ifi211 Bok Myl1 Kcnq1
Lmo2 Nek5 Pygm Gimap8 Rasgrp3 Fam174a Mroh9 Nfkbiz Bud31 Trpm8 Tnfsf18 Dpep2nb Pgrmc2 Fam120c Foxi2 Smox Spryd7 Rbm4 Irgm1 Serpina1f OR4A16 Fam81b Stard5 Cntnap2 Tnfrsf11a
Bsph1 Ccl24 Lin52 Kcnk10 Catsperh Zeb2 Lhfpl3 ZNF233 Zfp668 Fam107b Pcdhb9 OR2T7 Cxcr6 ZNF780A Clca2 Ckap5 Cltrn Gab2 Cnga4 PRAMEF7 Ccl2 Atp13a4 Tagln3 Peds1 Pgpep1l
Zfand6 Csta1 Rab38 Cd93 Dmtf1 Nkg7 Ifnl2 Igbp1 Tfap2e Gcm2 Rasl10b Slc9a5 Klhl10 Smim35 Krt33a Tmem233 Katnb1 Msmo1 Il23r Itgam Pip4k2b Kars1 Cartpt Or52m1 Vps28
Etf1 CLCA4 Ptgfr Trip10 Lsamp Ccdc184 Eno1 Or2v2 Msmb Icam1 Ccdc88a Brip1 Msantd2 Atf4 Llgl1 Trpc5os Crip2 Rab13 Txn2 Klrb1 Mia Fis1 Lars1 Ndufs4 Nudcd1
Chga Arl14 Tmem100 Sult6b1 Fam186b Prss8 Cap1 Hs3st1 Proser2 Cgas Slc38a1 OR12D3 Erich2 Fbxo40 Dennd6a Cimap1c Plb1 Wnk3 G3bp2 Fem1c Bahd1 Scfd1 Ppp1r9b Tram1 Or2a14 Orai3
Tsc1 Tardbp Arx Parl Crot Acsm1 Vsig2 Uhmk1 Snx27 Epb42 Tmem14a Septin10 Rdh11 Tanc1 Axl Tango2 HLA-DMB Dnah2 REG1A OR5W2 Enox2 Fabp7 Wars2 Rps13 Spint1
Dusp22 Tmem200b Msrb2 Zfp800 Gdnf Entpd1 Glt6d1 Pde6g Mark2 Cfap54 Maip1 Impdh2 ANXA8L1 Ppih Rora OR4C6 Nfia WFDC10A Acad10 Pik3c2g HLA-DQB2 Angpt1 Spns1 Lrrc38 Pdzk1ip1
Cdh18 Or5d14 Lrp2 Lmbr1l Htr1f Dnaaf6 C5ar1 Ipcef1 Plxdc2 Maged1 Cep152 Pole2 Jph4 Phc1 Hoxd8 Dusp12 Commd4 Npff Rab29 Acox1 Rnf141 REG1B Bgn Med7 Treml1
Nfkbil1 Lnx2 OR5T3 Or5ap2 Icam2 Rbfa Cul4b Ppp1r15a Fam178b Cops2 Rictor Fbxl7 Hspb7 Or10z1 Ralb Ifit1bl2 Csnk2a1-ps3 A1cf Or6n2 Egf Ddx60 Etv3 Nat8 Esrrb C8b
Tbx20 Cwc25 Gatad1 Lmo3 Cox7b2 Sertad4 Ubn1 Tbc1d30 Or5m3 TNFRSF10D Cdk2ap1 Atp1b1 Mcm4 Ak8 Rbmxl1 Adamts18 Pcgf2 Prkar1a Dbx1 OR7G1 Bex4 Colec12 Spam1 Foxf2 Synj1
Chchd2 Krtap4-1 Cspg4 Tslp Arhgap44 Fbxo8 Fa2h OR4C46 Ptpn1 Cacul1 Nr2e1 Tpgs1 Ndel1 Zbtb37 Hltf Fyn Gng11 Cacnb3 CCL23 Tomm34 Psmd2 Ipo8 Pus7l Nr1h2 Hspa12b
ZNF724 G6pc3 Fkbp7 SSX4B Colec11 Sh3kbp1 Noc3l Mc1r OR5F1 Slc25a33 Ssb Nrarp Hpcal1 Or11h6 Mpnd Vhl Oxct1 Or4d11 DEFB103B Or52p1 Ugt3a2 Dnajb1 Nip7 Mrln Vps25
Zyx Hscb Iffo1 Aspdh Wdr43 Pcdhgb4 Grn Esrp1 Clec9a Or51q1 Arid1a Or1j4 Cdcp2 Irx4 Lpin2 Cyp24a1 Safb2 Cfb Pnliprp2 Cutc Adipor1 SLC22A9 Klhl1 Ndufa3 Plcxd3
Rnase1 CCL21 Psmb2 LOC112694756 Or2h1 Chd9 Arhgef12 Psmg3 Galnt18 Sfxn3 Ythdf1 Elf4 Abracl Hacd4 Cul3 Erbb3 LY6S Zkscan4 Smarca5 Zfpm1 Tnfaip3 Txlna Tas2r138 Gimap5 Pter
Neurod6 HBA2 Ubc Kif4-ps Zfp280c Ildr1 Dnmt3b Strc Ttpa Atp7b Spint4 Wsb2 Vcam1 Eif2s1 Ttc23 Or10g9 Spata24 Slc35h1 Echs1 DEFB107A Ect2l TAS2R10 Gfus Rnf7 Rprd2
Sycp3 Dcps Dok2 Tecr Mmd2 Sema3e RSPH3 TAS2R41 Lrrc66 Hspa8 Foxq1 OR7D4 Ddx10 Nsfl1c Tmem63c Txnl4b PGAM4 Pcdh8 Rnf39 Gpr37l1 Tmub2 OR14A2 Or4f17 Pglyrp3 Hoxa2
Cdk14 Kcnh8 Xcl1 Il9 Or52n2 Marco Cylc1 Gabrb1 Sord Tspan1 Sgk3 Map3k21 Sys1 Gpr34 Polr2a Qpctl Slc30a10 Hsbp1l1 Fdcsp Erc2 Acp4 Syt7 Ackr5 Pcdha2 Gosr2
Nlrp9b Tbc1d9 Cdh8 Sowahc Ostm1 Cpa4 Cog8 Prr18 Selenow Camkmt Npsr1 Cherp Gad1 Grik5 Ptrh2 Eif5 Arl6 Mep1b Dnajc24 Npw Ribc1 Ctnnd1 Chchd5 Pias4 H2al3
Chchd6 Nsun7 Arhgef9 Or1s2 Srp9 Lhfpl5 Il17re Ccbe1 Pex11a Stn1 SLC9C2 Smn1 Zbtb11 Btbd10 Or8b4 Akr1a1 Cxcl10 Dars1 Immp1l Med24 Tmem208 Hsd3b1 Anxa2 Tmed8 Anxa5
Snx19 Kansl1 Dnajc18 Rerg Syndig1 Kri1 Hccs Mgme1 Mmachc SLFN12L Or6c76 Il20rb Cycs Pcdhgc3 Dspp Galk2 Golm1 Rnase9 Rbmx2 Sema4f Sat2 Xpo1 Arl11 Pyy DEFB132
Vps53 Cpt1b Ppp1r14c Ifnk Xylt1 Cspg5 Glyatl3 SLCO6A1 Calhm3 Cmya5 Eef1akmt3 Mroh2b Otop1 Cplx2 Vps33a Ntrk1 Mpz Prelp Stx19 Rangap1 Eva1c Cd177 Pklr Dntt Oas2
Prps1l1 Ubn2 Mettl9 Mtx1 Pgap3 Dhrs13 Ap3d1 F3 Tcap Gtf2a1 Hmgn3 Cpsf4l Trmt112 Ppp2r5a Usp8 Fbn2 Smc4 Or2y1 Cib3 Morn4 ZNF121 Kbtbd4 Abcb5 Nkain1 Lmbrd1
H1f6 Gnl3 Arap1 Sec24c PRR23B Sh3glb1 Teddm1a Ncbp1 Areg Spop SERPINA1 Scmh1 Copa Hoxa9 Poglut2 Dus2 Mageb18 Rprd1a Gphr Mlc1 Chek2 B3gnt3 Cdkal1 Inf2 Rbm25
Phlpp1 Usp46 Six5 Eif1ax Cd247 Nmt1 Fam3b Orm2 Alox5ap Plpbp Ephx3 Slc12a6 Klrc1 Nostrin Nipsnap3a Grhl1 H2ab2 Rit2 Akap7 Taf1b Atpaf1 Bbip1 Or9q2 Lzts1 Rtel1
Pls3 Cnbd1 Zglp1 C4a Clec4f Parp11 Tubb4a Trp53inp2 Gfra4 Etv1 Rnf150 Exph5 OR4C16 Sypl1 Rftn2 Mettl15 Mfap4 B4galt7 Wdr77 Sipa1 Xkr6 Tcf21 Prpf38a CYP4F12 OR13F1
Slc16a12 Pcdhb16 Slpi Or56b2 Nuak1 OR2T5 Capn6 Neil2 Nprl3 Mb21d2 Kif2c Mrpl13 Rnase10 Aspn Brdt Urad Exoc2 Spta1 Fn3krp Lamtor3 Tmem216 Edem2 Gpx2 Bad Slc5a2
Tex48 Hes3 Mrps16 Or52a5 Ap3b1 Afap1 ZNF34 Spink13 Heatr5b Atic Smpdl3a Niban3 Kctd5 Arf4 Afg3l2 Pcf11 Marchf6 Rnf220 OR7G3 Akr1d1 Onecut1 Polr1b Pros1 Taok3 Svop
Arhgef6 Adam29 Syn3 Cwc15 RBMY1D OR4X2 Polr1d Slitrk1 Atp13a1 Senp8 Rpf2 Mbnl2 Pcdhga1 Tmem109 Myct1 Ddx42 Coa3 Cdh19 Wnt8a Map2k1 MIURF Cfap90 Glipr1l1 Tbxas1 Hectd2
Lrrcc1 Mrgpre Tlk2 TAS2R13 Dmkn Ndufs3 Stbd1 ZNF444 Rbm6 Or5v1 Fam110a Hcn4 Asxl1 Aup1 Hnrnpul2 Alyref Nudt13 Capns2 Nlrp3 Neil3 Ninl Chia1 Msh4 Dnm3 Rtl3
Atg3 Shisa9 Crybg3 KRTAP5-11 Sh3pxd2a Gmnn Dcx Susd1 Thsd4 Tmem182 Cxadr Smyd5 Dhfr Calca Itga2b Rps16 Rnf26 Pin4 Scg3 Naa50 Tmem270 Cplane2 Cpped1 Rad51b Usp6nl
CYP4F8 Col4a5 Tirap Mrgprx1 Hspe1 Moxd1 Or6b3 Sdc2 ZNF561 Tgm3 Cimap1d Dot1l Foxc1 OR10G2 Nek9 Grin2b Or52n4 Nrxn2 ZNF266 Pcolce2 Pde6c Slc35a2 Lsm1 Etv2 Aldh1a1
Eif4g1 Ythdf2 Dscam Atp2b4 Aph1b Kifc2 Hax1 Runx1t1 Cd1d1 Smco1 Pabpc4l Smndc1 Twf1 Pbrm1 Oprk1 Ugt1a6a Fastkd1 Rdh5 Irak3 Fpgt Ncf4 Polr1e Pcnx4 Cyth4 Crnkl1
Nol3 Myc Ehd1 Dnajc5b Hydin Prpf4b Lamtor5 Mettl4 As3mt Dll3 Ahcyl2 Lrmda Ngdn Pagr1a Clec1a Tmem275 Figla Abtb2 Crabp1 Nabp1 Avpr2 Rnf167 Or51b6 Qprt Ctsw Enthd1
Nudt9 Or6c1 Spmap2l Or56b1 KRTAP13-3 Eif3e Ptgfrn Pkn2 Lrrc46 Hes7 Pabpc6 Galp Dlx6 Flcn Armc3 Slc9a7 Dusp16 Ptgs2 Rspo2 Mx1 Pdap1 Zfp638 Lhx2 Magea10 Atp5f1d
Igf1 Slc25a15 Pcdhgc5 Ak1 Lrig3 Cmc4 Alpk2 Hoxb8 Mgp Vrk3 Catsperg2 Pla2g6 Gadd45b Gtpbp4 Garem2 Nlrp4e Papln Igf2bp1 Prkd2 Fam219b Musk Meig1 Bik Nvl Or8d2
Per2 Itgad Cldn5 Smarca1 Gad2 ZNF274 Mapk1ip1l Dennd4c Gcnt3 Fundc2 Aoah Gcnt1 Ptges2 Ikbke Mideas UTP14C Pcdhb5 SERPINB1 Mab21l1 Sdf2 Bmpr2 Lrp1b OR56B4 Ly6g6f Zfp580
Barhl2 Prkd1 Fgd1 Srek1ip1 Zcchc4 Sugt1 Zfp593 Cpb1 Prl CYP4F2 ADH1B Ercc1 Psme1 Ap2s1 Ptpn11 Itpkb Tmem19 Fgfbp1 Adam23 Clic1 Tmem178b Fam117a St6galnac3 Or2a25 Shisa2
FAM236B Nubp2 Rps6ka5 MS4A6A MSANTD3-TMEFF1 Acy3 Ppfia1 Blvra Rnasel Rapgef6 Bcas3 Eci2 Senp7 Ankk1 Timm13 Rttn Slc35a5 Utp15 Zfp212 Cog1 Rad21l Cntfr Top2a Cbr1 Arl8b
Cdc34 Esrrg Zp3 Clasp2 Crbn Ankdd1b ZNF189 Grep1 Lax1 Zzz3 Srsf7 Gal3st3 Prrc1 Kcng4 Akap4 Plk4 Nhlrc3 Fbxl14 Tex19.1 Cxcr1 Ano2 Creb3l4 Rnaseh1 Hs1bp3 Rps11
Tectb Ccni Med18 Tctn3 SULT1C4 Malsu1 Rspo3 Slc28a1 Apoe Calcrl Aldh6a1 Clec2d Ramp2 Ang Krt19 Or8b3 Or5an1 Flii Naa10 Kcnmb3 Or13a1 Mtch2 Cpa2 Poll Rbm28
Dock11 Fat1 SPIN2B Pla2g4e Limd1 Rbm7 Dhx8 Serpine1 Elfn1 Spatc1 Ccm2l Endov Ddx18 Zfp740 Slc15a2 Ptpru Zpld1 Gapdh Hoxb3 Calml3 Ccdc17 Atm Znfx1 Gli1 Gigyf2
Washc5 Daw1 Dusp4 Fezf2 Lhfpl7 Ift56 Or10s1 Acot1 Tmem108 Zgpat Mvk Nck2 Mrpl9 Flot2 Slamf7 Ift80 Impa2 Ndufb9 Sod3 Pik3c3 Slc36a3 Nme5 Dux Hmgn5 Nbdy
Pnldc1 Chrna6 Nanp Myl4 Deptor Gpnmb Lipk Alkbh1 Pnkd Lyve1 Tektl1 Pou3f4 Hadhb Rnf31 Igip Unc5d Msantd5 Ark2c Ms4a1 Atp11b Cept1 Sema4a Rtl8c Fndc7 Samd12
Dok7 Parva Efemp2 Bach2 Zdhhc9 Selenop Tpcn2 Ear3 Atp6v0d2 Haus6 Tespa1 Nudt19 Tatdn1 Pfkfb2 Shkbp1 Rbks Lrrc10 Il25 Mrpl23 Cox15 Or8a1 Ptpn20 Xiap Mrpl55 Dclre1b
Mphosph9 Bcl11b Spag6 Pla2g4a Stx12 Kcnj8 Cenpq Aqp2 Zfp551 Fbxl4 Fpr1 CES2 Pigr Prss2 Rnase4 Fam110c Iqcc Ifna7 Sycp2 Dcaf8 Mtf2 Dlat Gc Npas3 OR8G5
Soat1 Bhmt Tcaf2 Tnf Zg16 Slc6a4 OR7C2 Lrrc8d Mettl8 Esr1 Fggy Cdkn2a Uty Bbof1 Or11h7 Sppl2a Gata4 Mri1 Slirp Marchf4 Metap1 Chchd10 Pxdn Zfp503 Hap1
Selenbp1 Nefl Ogfod1 Btnl4 CTAG1B Tceal6 Clec4d Cyp27b1 Lgals3 C1qtnf5 Cd96 Pcdhga3 Mab21l2 Specc1 Or3a1 Mrpl24 Ubac2 Pfdn4 Cog3 Cxcl9 Mmab Adgrb3 Rlim Plac8l1 Or2w1
Cox17 Iqub Pclo Hspb6 Cfap91 OR5P2 OR7G2 Gmppb Marchf10 Nlgn2 Snx11 Fbxo47 KRTAP10-11 Lrriq3 Dpm2 Acd Tmem52b Orc6 Tspyl1 D2hgdh Mtcl3 Flrt2 Lgsn Opcml Sim2
Zdhhc8 Bcr Pcdhb3 Abcb11 Rbm41 Slc15a4 Rfx6 Rep15 Or10ad1 Ubash3b Katnal1 Stox1 Kpna4 Lca5l Tcf20 H3Y2 Tmem200c Or4c15 Gli3 Fgf13 Tbc1d24 Dcc Timm9 Gstm1 Tex13b
Mcrs1 OR10AG1 Commd6 Pcdhb2 Ibsp Rbpms2 Wnt16 Hspa5 H6pd Cdc27 Plppr2 Baat Rhoj Akap3 Ttll9 Slco1c1 Il11ra1 Tgm1 Bsx Adam18 Rlig1 Gxylt2 Zkscan17 Uqcrfs1 Pi16
Frmd7 Serpinb6a Or51f1 Actr1a Dcaf12 Tspan6 Dhrs9 Clcn5 Rbmx Rab3c Ywhag Drd3 Or8k1 Inpp5k Cavin2 Cnot1 Scml2 Or9a2 Aqp11 Cs Adgrg2 Rtl4 Pid1 Aadacl2 Cmklr2
Npepps OR52I1 Kdm6b Aadacl4 Rgs5 Megf11 Il16 Tnfsf14 Ints12 Atp6v0b Tmem59 Bag4 Sirpb1a Plxna3 Cdc5l Fcsk Lhfpl6 Fam217a Acrv1 Dach2 Rgs18 KIR2DL4 Tctn1 Cimap1a Snx30
Zfp62 Pde9a Rdh16 Arhgap4 Wee2 Snrpe Il19 Sumo1 Mrpl41 Or52e4 Psmf1 Cimip7 Cstb Rwdd1 Oxct2a Ksr1 Heca Nlrp14 Vgll4 Sdhaf4 Xbp1 Tjp2 Serpinb11 Glb1l Ifit2
Pdzd9 ISY1-RAB43 Asz1 Hacl2 Lime1 Ccdc201 Ddx49 Clec10a OR5H15 Dynlt2b Cnot11 Akr1b10 Lrch3 Gzma Slc28a2 Fam13c Vwce Mmp3 Skor1 Spata6 Plekhg1 Or56a4 Cd200r1 Ldha Snapc5
Rfc2 Mdm4 Nkx6-3 Slc6a20b Snd1 Chchd4 Klhl40 VN1R5 Zmiz1 Ccndbp1 Otc Gstt2 Nolc1 Eny2 Nptn Mms22l Atp5f1e Atf3 Dync1li1 LOC107987479 Or5b12 Uqcc2 Wrn H4C15 Ltv1
SERPINA3 Mcemp1 Mppe1 Dph1 Rundc1 Gzmb Dnajc5 Cdc42ep1 Apold1 Vps52 Mrpl50 Ccdc181 Armcx3 Csf3r Tor1aip2 Nfatc1 Ston1 Mterf1a Tgif1 Cd59a Bbs5 Arsj OR5AC2 Or6a2 Srebf1
Myo9a Or8u3 ISOC2 Pi4kb Mrpl45 Ccdc22 Mrpl53 Chka Ypel1 Capn12 Shoc2 Calhm5 Cyp4v3 Ccl7 Atp6v1d Ndufa2 Or10a3 Cops3 Osr1 OR7E24 Amer3 ZNF286A Npy1r Trp53rkb Nell2
Agpat5 Dhx38 Lama4 SUPT20HL2 Cfap157 SPINK9 Il20ra Usp9y Mrpl10 Ttf2 Nit1 Vegfd Tssk4 Taar2 TCL1B Tyro3 R3hcc1 Zc2hc1a Sike1 Mal2 Ccl8 Trmt13 Ackr4 OR13H1 Sult2a1
Tcaim Pcdha9 Lin7a Msn Ankrd53 Mad2l1bp Oscar Tcf7 Lrp10 H1f8 Ccdc89 Havcr1 SPATA31F1 Spem3 Bcl2l12 Mageb5 Zc3h7b Tlr3 Tshz1 Tsr1 Grm1 Or4k15 Trim45 Lrrc4 ZNF892
Ttc3 Kif18a Asb10 Clybl Pla2g4d Ush2a Cd109 Lyzl6 H2bc4 Zbbx Ncstn Abcb1b Spry2 Dock8 Klhl22 Ptgir Tmsb10 Nme3 Zyg11b Zc3h14 Tecta Vwa5a Bpifa1 Tmem38a Adgrv1
Myrf Rasip1 Lrit2 MRFAP1L1 Dusp10 Kif6 Dbndd2 OR14C36 Anxa6 Ccdc93 Abhd14b Plin4 Fam229a Hivep2 Bnip2 Trappc11 Rab5c Nasp Plet1 Zdhhc15 Ints3 Ccdc158 Mrpl30 Ccdc15 Or2a12
Mllt10 Dnpep Ca13 Zfp14 Ndufaf7 Arhgap19 Stag2 Jmjd7 Bbln Cacna1e Eif2s2 Alpk1 Fcrla Zfp775 Cipc Fbxl15 Drc11 OR5L1 Or51g2 Mrps35 Tmod3 Angptl3 Kdm4d SERPINB3 Lrp12
Plcd1 Frem3 Cylc2 Aqp3 Rdh13 Plekhb1 Sucla2 Grhl3 Ccr3 Atp6v1a B3gat3 Paox Irf5 Ccdc90b Or6c65 Usp54 Hyal2 ZNF395 Or4c11 Swi5 Slc9a2 Sgpp2 Zfp329 FAM9B Cd34
Evi5 Hjurp Slc48a1 Rnase6 Asah2 OR2AK2 OR2AJ1 Lrriq4 Mmp12 Ndufb10 Khdrbs2 Dppa3 Ost4 Tmprss11a Atg4a Ccdc28a Adh7 CRIPTO3 Sectm1b Pcdh7 Ubxn11 Plpp3 Cdipt Engase Cacna2d3
Epx SGO2 Bcl7b Nanos3 Adgre1 Rab37 Apol7a Fbl Prrg1 Mapk11 Il22ra2 Zbtb41 Clip4 Matn4 Dcun1d1 Med13 Omd Vars2 Slc4a4 Fundc1 Hadha Gpat4 Mblac1 Kdm2b Dars2
PWWP4 Pfkfb1 Ctbs Slc25a46 Itih6 Plscr1 Cimip6 ATP5MGL Zbtb38 Slc39a1 Zfp42 ZNF845 Zmynd15 Ska2 Ly6l Taar1 Mtrfr Mybl2 Spata46 Zbtb33 Snrpd2 Ahsa1 Or4b1 Paqr5 Prox1
Poglut1 Gabra4 Dtd1 RBMXL3 Fyco1 Chd6 Wnt5a Agtrap Bcl2a1a Ift70b Bmpr1b Ankrd37 Retsat Atp1a4 Vmp1 Jarid2 Ctnna2 Tpte Ctso Zfp574 Or4k5 Rsbn1l Prnp Paqr8 Ipo9
Tstd2 Tmem63a Henmt1 Tars2 Kpna2 Golm2 Nkd1 Col3a1 Or10d3 Ptbp3 Sall4 Itsn2 LRRC37A2 Ripor3 Tas1r3 Fam237b Casp2 Zfp112 Nrsn2 Sdhaf3 Trem2 SPDYE21 Tmc8 Pcdhb7 Cebpz
Psmb6 Mrpl1 Nrg2 Ssr1 Atp1a2 Prkdc Vdac1 Cd300c Tas2r146-ps1 Mnmip1 Ing4 Rab8a Dnajc5g Ip6k3 Tex50 Babam2 Adhfe1 Atrnl1 Prss22 Cd209a Foxp1 Mrgprg Marcks Aldh3b2 TAS2R14
Potefam1 Tstd1 Pdzd2 Itm2c Arhgap1 Or2l13 Syce1l Ptchd4 Upf2 Dcaf11 Nrdc Or9i1 Lbp Tlr2 Gabrg1 Glra2 SLX1A Zpr1 Or5b3 Nfrkb Slc45a2 Acbd6 Scarb2 Sass6 Pom121
Tub Pabir2 E2f7 Tafa5 Trmu Dalrd3 Ube2u Cryba1 Mageb2 Or4d10 Efhc1 Slc26a7 Nr1h4 Grik1 Asb7 Card6 Wdr1 Hyal3 MS4A4E Slc10a6 Ptch2 Nlrp10 Antxrl Proser3 Nsun2
Rarres1 Cdx4 Gramd1c Panx1 Tsga13 Rnf144b DEFB105B OR10H2 Il15 Medag Slc38a7 Nedd1 OR8K5 Ceacam18 Gja8 Adam22 Polg2 Cox7a2 Lhx8 Id2 KIF4A Pan3 Sfswap Ankrd33b Vcan
Ptgr3 Rassf2 Pcdhb12 Tph2 Dcst1 Trpm3 Pcdha4 Cabcoco1 DCAF8L1 Dnase2a Nutf2 Plekha4 Pcdhb15 Plac8 Enkur Nanos1 Cfap99 Or8d1 Atox1 Ptger2 Dnaja4 Appbp2 Gabarapl1 Foxo4 Vipas39
Spcs3 Lnx1 Gast Smarcal1 Ppp1r42 Ube2z Ano5 Dmtn Agbl4 Bpnt1 Cdkl2 Camsap2 Ndufs5 N4bp2l2 Pafah1b3 Mpped2 Rab33b Reps1 Psmd12 Mapk10 Oosp1 Cftr Pou2af3 Tpp2 Corin
Arhgef7 Zfp57 Snx5 Pigu Rad52 Retnlb Fpr2 Ctnnd2 Atg4b Atxn1l Adat3 Smarce1 Park7 Ttr Trim43b Muc1 Pdpk1 Cd226 Pmel Il22 Plcg2 Myl6b Mrps25 Vgll2 Synpo2
OR5T2 Ccn4 Daglb Gbp2 Sv2b CYP2A7 Tpk1 Neil1 Brms1l Vps72 Osmr U2af2 Pfdn1 Acp3 Cuta Spink6 Mogat1 Hao1 Ints9 Dusp13a Stxbp1 Ubl5 Trim5 Nsd1 Ucn3
Cldn7 BUB1B-PAK6 Tlr8 Ndufaf4 Srgap2 Pcdh10 Dcaf17 Osr2 Krtap11-1 Defa6 Oas1b Wdfy1 Zcwpw1 Fcer1g Eaf1 Tmem126a Slc9b2 Nphs1 Ttc34 Dtna Ivns1abp Dnttip2 Twist1 Bpifa3 Odad2
Ankra2 Adam2 H3c13 Sec63 Hoxc11 Mkln1 Bzw2 Dyrk2 Ppp1r3b VN1R4 Bbs4 Dpagt1 Dhx40 Shb Sltm Cdpf1 Cd3e Utp23 Lynx1 Aoc1 Kctd16 Dlc1 Cyb5r4 Txndc12 Opn3
Trim26 Ereg C1qtnf1 Togaram1 Exosc4 Or10a4 Bms1 OR5P3 Eqtn Usp28 Gabarap Olfml1 Lrrtm3 Il36g Gper1 Cep44 Gja5 Zfat Pgk2 C1ra Or9a4 MORC2 DNAH7 Hcfc1 Uqcc6
Fam181b Unc13d Tsr2 Pcca ZNF25 LPA Rpl35 Pyroxd1 Rheb Irak1bp1 Map3k15 Fnta Or52r1 Mrpl11 Tpm1 Phf11 Ddx23 Or4s2 Slc41a1 Zscan18 Adipor2 Pex2 Oxr1 Irag2 Rcan2
Tlcd3a PPAN-P2RY11 SLCO1A2 Gbp6 Ptbp2 Kif5a Sec14l1 Tmem144 Degs1 CYP3A5 Cnih4 Ldb2 Lfng Sec14l2 Gtf3c2 Rwdd4a Plag1 Ercc5 Gnb1 Dync1i2 Noxo1 RAET1G Mipep Pi4k2b Tcaf1
B4gat1 Gpatch11 Nudt14 CMTM2 Stt3a Eml6 Stk25 Tfb1m Foxg1 Zan St8sia3 Cdh17 Tenm4 Prdx3 Fcer1a Ophn1 SULT1C3 Tent2 Swt1 Ctxn2 Cdh5 Thbs3 Akap9 Dnajc4 Elp4
Dpysl5 Gga1 Slc2a7 Pla2g2a Grpel1 Msh3 Slc6a8 Rce1 Fstl4 Abca6 Dnal1 Or5d16 KRTAP4-3 Nab2 Pfdn2 Vps50 Nudt21 Jrk Tnfsf9 Egflam Tmem220 Or6k2 Cert1 Mrc2 Phkb
Omg Idh3b Robo1 Ppt1 Rigi Rnf19a Extl3 H2bc13 Rps18 Ppp2r5d C8a KHDC1L SLFN11 H2ac20 Fgd3 Pkp4 Sytl3 Nom1 Tbc1d20 Med31 OR2J2 Syne2 Glb1l3 Polr1a CLEC4C
Crx Fsbp Insig1 Asic5 Tfap2d Fgf9 Lrrc3c Adamts6 PPP1R2B Slc30a3 Tec Rilpl2 Cep43 Polk Hmgcs1 Cish TAAR8 Acsm5 Rad18 INS Sf3b3 Agbl5 Kbtbd2 Camkv Tra2a
Hid1 Des Adam30 Ctdsp2 Csrp1 Kif20b Elmod3 Ubl4a Emc2 Whamm Sem1 Gins4 Atp8b4 Ppp2r3c Fbxw20 Slc11a2 Cfap418 Fbxw2 Lce1m Idnk Clstn3 Cuedc1 Pld2 Snw1 Tuft1
Npr2 Hepacam2 Gys1 Ubxn2a Zfp46 Tmem45a Slc16a3 Cibar1 Prdx5 Zfp92 Adar Rcc1 Zfp3 H2ac4 Eif3a Gbp4 Fbf1 Mettl1 Cul2 Neurod4 Chchd3 Dgkb Cdh15 Scgb3a2 Tacr1
Isg15 Dpysl4 SLC60A2 Unc93a S100a9 Pcdha5 Thy1 Ttc29 Nfatc4 Slc25a2 Agtr2 Btbd19 Or2ag2 Or10q1 Prdx1 Med19 Chst1 Armc9 Wdfy2 Zfp711 Rtp2 Cks1b Loxhd1 Ccdc77 Izumo1
Rhobtb1 Or5i1 Dll4 Klk1 Dcaf1 Mzb1 Usp49 Abcd3 Mst1r Adamts19 Kcnj13 Xrcc4 Or5c1 Ambra1 DEFB110 Itgb3 Wdr93 Stat4 Serpinb9 Gsk3a Vat1l Abhd14a Ndp Smc1a Klhl28
Ogfr Obp2b Brcc3 Azin2 Rimbp2 Thoc2 Tssk3 Or10a2 Slc27a2 Ccdc24 Josd1 Vrtn Clcn1 Stc1 Triml2 Stk16 Sec24d Cnot12 Ppp4r3c1 St3gal6 CLDN34 Slc9a8 Zfp36l1 DYNLT1 Sema3c
Rpl27a Map7 Spag17 ZNF429 Trem1 Plscr4 Nploc4 Nans Nr2f2 Plp2 Zcchc12 Cdh24 Atn1 OR4C45 Dnajb4 Spopl Ces1g Srfbp1 Msi2 Otud7a Serpinb10 Foxl3 Dse Htatsf1 Gabra6
Slc12a2 Elac2 Lrriq1 Tpd52 Tns3 Rcan1 Sdc4 Utp3 Elof1 Cox16 Rai14 Gpr174 Psen1 Cd79b Ccr2 Tenm2 Actr3 Impg2 Vsig4 Gclm Tbc1d8b Eps8 Kdelr2 Tigit Tas2r142-ps5
Atrx Myocd Ppy ERVFRD-1 Ecrg4 Il17f Cpeb4 Cyb5b Ccdc148 Stk24 Lasp1 Ifit3 Zfp385b Pcnp Map7d3 Eif4a3 Ints2 Bcl2 Cep72 Entpd4 Zbp1 Odaph Selenok Acads Dram2
Parn Ifi44 Eppin Cenpl Cntrl Kitl Ldah Rpl23 Thtpa Hadh Chek1 E2f5 Iffo2 Alox8 Glmn Slc45a3 Agr2 Foxa1 Sde2 KRTAP4-5 Erlin2 Cnih1 Fhl5 Tceanc2 Or8k3
Rab35 Mageb6-ps Gabpb1 Nt5e Glyr1 Znhit2 Klhl21 Ldlr Dcakd Gsdmc Kcnf1 Tnmd Elovl1 Or5k3 Pmp22 Pxmp2 Gdap1l1 Fam171a1 Mrpl39 Cfap58 Pidd1 Dmac1 Irak4
